# sodium-glucose cotransporter mediated glucose transport pathway

Organism: Rattus norvegicus
Source: Rat Genome Database Pathway Ontology annotations
Evidence codes: ISO sequence orthology

The sodium-glucose or the sodium-dependent glucose cotransporters are characterized by the presence of 14 transmembrane alpha-helices. The N- and C-termini are responsible for permeating sodium and sugar, respectively.

Genes annotated directly (2):
- Slc5a1 (solute carrier family 5 member 1): ISO PMID:15449578; ISO PMID:15466941
- Slc5a2 (solute carrier family 5 member 2): ISO PMID:15449578; ISO PMID:15466941

Identifier: PW:0000561
Parent terms: is a glucose transport pathway
